Gene set: MDA-MB-435S
Species: Homo sapiens
Database: Enrichr library DepMap CRISPR GeneDependency CellLines 2023
Set type: genes whose CRISPR knockout reduces the fitness of a cancer cell line
Resource: https://depmap.org/

Genes (417):
AARS2, ACSL3, ADAT2, ADAT3, ADNP, AGAP9, AHCYL1, API5, ARF6, ARHGEF5, ARMC10, ARPP19, ASCC3, ATP1B3, ATP5ME, ATP5MG, ATP5PO, ATXN10, AURKAIP1, BAP1, BARD1, BCL9, BET1, BMF, BMPR1A,
BOLA3, BRAF, BRCA1, BRD2, BRD7, BSN, C18ORF21, C1D, C1QTNF4, C9orf78, CA5A, CARM1, CBX7, CCDC137, CCDC6, CCNC, CDS2, CEP131, CEP350, CEP43, CEP55, CEP85, CIRSR, CIT, CLCC1,
CNN2, CNPY2, COA3, COA5, COA7, COASY, COG2, COG4, COG5, COG6, COG7, COP1, COQ2, COQ7, COX11, COX4I1, COX6B1, COX6C, COXFA4, CRYGD, CTAGE9, CTC1, CTDNEP1, CUL2, CXCL2,
CXXC1, CYB5B, CYC1, DCAF15, DCTN1, DDA1, DDX1, DET1, DICER1, DNAJC21, DNLZ, DOLK, DPPA5, DPY30, DRAP1, DSTYK, DUSP4, DUXA, EARS2, EHMT2, EIF5AL1, EIF5B, ELAVL1, EMC1, EMC2,
EMC4, ENO1, ERAL1, FAF2, FAM168A, FAM50A, FANCE, FARS2, FASN, FASTKD5, FERMT2, FLYWCH1, FOSL1, FURIN, GART, GET1, GFM1, GLMN, GLRX5, GMNN, GOLT1B, GPAT2, GPATCH1, GSDMD, GTF3C6,
GTSE1, H3C11, HARS2, HEATR3, HNF1A, HOXD13, HSBP1, HSD17B4, HSF1, HSPA14, IDH3A, IGF1R, IMMT, IPPK, IRS2, ISCA1, ITGB5, ITPK1, JAZF1, KAT7, KATNB1, KCTD10, KDM8, KGD4, KHSRP,
KIF14, KIF18B, KIF2A, KIFBP, KLF16, KPNA2, KRT33A, KRTAP10-9, KRTAP19-3, KRTAP5-1, KRTAP5-3, LARS2, LEMD2, LEMD3, LENG1, LIAS, LLPH, LMNA, LSM12, LUC7L2, MAFF, MAP1LC3B, MAP2K1, MAP2K2, MAPK1,
MAPRE1, MBTPS2, MCMBP, MEAF6, MECR, MED19, MED23, MED24, METTL1, METTL17, MFF, MICOS10, MITF, MIX23, MKRN1, MMGT1, MRE11, MRPL12, MRPL14, MRPL15, MRPL16, MRPL17, MRPL18, MRPL19, MRPL2,
MRPL22, MRPL23, MRPL24, MRPL28, MRPL40, MRPL44, MRPL47, MRPL48, MRPL50, MRPL54, MRPL58, MRPL9, MRPS15, MRPS18B, MRPS2, MRPS25, MRPS27, MRPS28, MRPS30, MRPS31, MRPS33, MRPS35, MRPS6, MRPS7, MTRF1L,
MYBL2, NAA30, NAA35, NACA2, NAF1, NCKAP1, NDUFA1, NDUFA10, NDUFA2, NDUFA3, NDUFA5, NDUFA6, NDUFA8, NDUFA9, NDUFAF4, NDUFB11, NDUFB2, NDUFB5, NDUFB6, NDUFB8, NDUFC1, NDUFS1, NDUFS2, NDUFS3, NDUFS7,
NDUFV1, NDUFV2, NFATC2IP, NFE2L3, NFKBIE, NGLY1, NISCH, NKTR, NOA1, NSMCE1, NSMCE2, NSMCE4A, NSUN4, NSUN5, NUP35, NUP58, ODR4, OR1D5, OR4D5, OR6C6, OR8A1, ORC3, OST4, OXSM, PARL,
PARS2, PDCD6, PDCD6IP, PDCL3, PDSS1, PEX10, PEX6, PGM3, PI4KB, PIGH, PIM3, PINX1, PLAA, PMVK, PNISR, PNKP, POLR1G, POM121, POT1, PPCS, PPP2R2A, PPP6C, PPP6R3, PRAMEF18, PRDM10,
PRDX2, PRORP, PRRC2A, PTBP1, PTCD1, PTK2, PTP4A2, PTTG1, QRSL1, RABL2A, RALGAPA1, RANBP1, RARS2, RBIS, RBM10, RCOR1, RHPN1, RICTOR, RMI2, RNF123, RPIA, RPP25L, RPRD2, RPUSD3, RPUSD4,
RTRAF, S100A14, SDHAF2, SDHB, SEMA3F, SEPHS2, SETD1B, SETD2, SHLD2, SINHCAF, SLC25A5, SLC39A10, SLC3A2, SLC4A7, SLC6A8, SLC7A1, SLC7A5, SLIRP, SLX9, SMS, SNRNP48, SOCS3, SOX10, SOX9, SPCS1,
SPRING1, SPSB1, SREBF1, SREK1, SSBP1, STK40, STT3A, SUCLG1, TADA3, TAF1D, TEFM, TEN1, TFAP2C, TFB1M, THAP5, THOC6, TIAL1, TMEM242, TMEM82, TOR2A, TPRKB, TRAPPC13, TRIR, TRMT61A, TRNP1,
TRUB2, TSC22D2, TSEN34, TSPYL5, TWNK, UBA5, UBAP2L, UBB, UBE2G2, UBE2V1, UBIAD1, UFC1, UFL1, UFM1, UFSP2, UNC50, UQCC1, UQCC3, UQCR10, UQCRB, UQCRQ, USP14, UTP14A, VCL, VPS4A,
WAPL, WARS2, WDTC1, XKR8, XRCC2, XRCC4, ZBTB7A, ZC3H10, ZC3H13, ZCCHC7, ZEB2, ZFX, ZMPSTE24, ZMYND8, ZNF511, ZNF593, ZNHIT1
